Organism: Dictyostelium discoideum
Source: Gene Ontology annotations
Aspect: biological process
Evidence codes: IBA biological aspect of ancestor

Genes annotated directly (1):
- DDB_G0293328 (hypothetical protein): involved in, IBA

GO term: positive regulation of cytoplasmic translation
Any process that activates or increases the frequency, rate or extent of cytoplasmic translation.
Identifier: GO:2000767
Parent terms: is a positive regulation of translation; is a regulation of cytoplasmic translation
Regulates: positively regulates cytoplasmic translation
